Organism: Drosophila melanogaster
Source: FlyEnrichr library GO Biological Process GeneRIF
Set type: genes linked to the term through PubMed papers that mention both

Genes (18):
mir-305, wupA, Arp2, Arp3, tin, twi, pnr, Pabp2, Mondo, DAAM, 192347, dia, FRG1, CanA1, aop, Him, Mef2, Fmr1

Gene list: regulation of striated muscle tissue development (GO:0016202)
